tRNA methyltransferase activity
Sus scrofa, Gene Ontology annotations

Catalysis of the transfer of a methyl group from a donor to a nucleoside residue in a tRNA molecule. The methyl group can be transfered to the nucleobase or to the ribose group of the nucleoside.

Identifier: GO:0008175
Parent terms: is a RNA methyltransferase activity; is a catalytic activity, acting on a tRNA
Child terms with annotated genes: tRNA (uridine) methyltransferase activity (5); tRNA (guanine) methyltransferase activity (11); tRNA (adenine) methyltransferase activity (4); tRNA (cytidine) methyltransferase activity (10)
Aspect: molecular function
Evidence codes: IBA biological aspect of ancestor; IEA electronic annotation

Genes annotated directly (5):
- TRMT5 (tRNA methyltransferase 5): enables, IBA
- TRMT9B (tRNA methyltransferase 9B (putative)): enables, IEA
- BCDIN3D (BCDIN3 domain containing RNA methyltransferase): enables, IEA
- TYW3 (tRNA-yW synthesizing protein 3 homolog): enables, IBA
- FTSJ1 (FtsJ RNA 2'-O-methyltransferase 1): enables, IEA

Further genes annotated to more specific terms (24):
- A0A5G2QJQ4
- ALKBH8 (alkB homolog 8, tRNA methyltransferase)
- METTL1 (methyltransferase 1, tRNA methylguanosine)
- METTL2A (methyltransferase 2A, tRNA N3-cytidine)
- METTL6 (methyltransferase 6, tRNA N3-cytidine)
- METTL8 (methyltransferase 8, tRNA N3-cytidine)
- NSUN2 (NOP2/Sun RNA methyltransferase 2)
- NSUN3 (NOP2/Sun RNA methyltransferase 3)
- NSUN6 (NOP2/Sun RNA methyltransferase 6)
- TARBP1 (TAR (HIV-1) RNA binding protein 1)
- THUMPD3 (THUMP domain containing 3)
- TRDMT1 (tRNA aspartic acid methyltransferase 1)
- TRMT1 (tRNA methyltransferase 1)
- TRMT10A (tRNA methyltransferase 10A)
- TRMT10B (tRNA methyltransferase 10B)
- TRMT10C (tRNA methyltransferase 10C, mitochondrial RNase P subunit)
- TRMT11 (tRNA methyltransferase 11 homolog)
- TRMT13 (tRNA methyltransferase 13 homolog)
- TRMT1L (tRNA methyltransferase 1 like)
- TRMT2A (tRNA methyltransferase 2 homolog A)
- TRMT2B (tRNA methyltransferase 2 homolog B)
- TRMT44 (tRNA methyltransferase 44 homolog)
- TRMT61A (tRNA methyltransferase 61A)
- TRMT61B (tRNA methyltransferase 61B)
